Organism: Homo sapiens
Source: TransmiR v3, literature

Regulated microRNAs, direction not stated (1):
- hsa-mir-181d: PMID 24103759

Transcription factor: THRA (thyroid hormone receptor alpha)
